regulation of protein localization to centrosome
Bos taurus, Gene Ontology annotations

Any process that modulates the frequency, rate or extent of protein localization to centrosome.

Identifier: GO:1904779
Synonyms: regulation of protein localisation to centrosome
Parent terms: is a regulation of protein localization
Regulates: regulates protein localization to centrosome
Child terms with annotated genes: negative regulation of protein localization to centrosome (3); positive regulation of protein localization to centrosome (4)
Aspect: biological process
Evidence codes: IEA electronic annotation; ISS sequence or structural similarity

Genes annotated directly (2):
- CEP72 (centrosomal protein 72): involved in, IEA
- RAB11A (RAB11A, member RAS oncogene family): involved in, ISS

Further genes annotated to more specific terms (6):
BICD1, CEP250, GSK3B, NSFL1C, NUP62, UBXN2B
